# regulation of ubiquitin-protein transferase activity (GO:0051438)

Organism: Caenorhabditis elegans
Source: WormEnrichr library GO Biological Process GeneRIF Predicted zscore
Set type: genes predicted for the term from their co-expression with genes already linked to it

Genes (200):
acy-1, aex-3, afd-1, alg-1, apa-2, apl-1, atgp-1, attf-4, B0198.3, bam-2, bug-1, C02B10.3, C17H11.6, C34F6.10, C35E7.4, camt-1, cbp-1, cdh-1, ceh-6, cfi-1, chd-7, che-12, che-3, cla-1, clip-1,
cls-3, cpna-5, ctbp-1, daf-19, daf-3, daf-8, ddr-1, ddr-2, dep-1, dgk-1, dgk-3, din-1, dip-2, dnbp-1, dpy-21, dsh-1, dys-1, egl-10, egl-19, egl-2, egl-30, egl-44, egl-8, ephx-1, exc-7,
F10E7.9, F10G8.8, F26F12.3, F28C1.3, F28E10.1, F32B5.7, F33G12.6, F39C12.1, F46H5.4, F54C8.6, F54E4.3, F57A8.1, fln-2, fmi-1, fmil-1, frm-1, frm-3, frm-7, gap-1, gbb-1, gei-8, gid-2, gogo-1, hda-4, hif-1,
hlb-1, hlh-30, inx-1, jac-1, jmjd-3.1, jnk-1, jph-1, K05F1.6, K09F5.6, kin-29, klc-2, klp-4, kpc-1, lad-2, ldb-1, let-526, lin-14, lin-17, lin-59, lrch-1, lrk-1, lrp-2, M02E1.1, madd-2, magi-1,
max-1, mig-10, mig-15, mig-38, mig-39, miz-1, mpz-1, mrp-1, myrf-2, ncam-1, nhl-3, nhr-1, nhr-3, nlr-1, nrx-1, nsy-1, olrn-1, pac-1, pef-1, pitp-1, plc-1, plx-1, plx-2, pqn-41, ptp-1,
ptp-3, ptrg-1, qui-1, R04E5.8, rbc-1, rbf-1, rgs-6, rhgf-1, rig-1, rig-3, rpy-1, rsf-1, sad-1, sax-3, scd-1, sem-4, shn-1, slo-1, sma-9, spc-1, spv-1, sup-37, syd-1, syd-2, syg-1,
syg-2, T13H5.1, T23F2.2, T28D6.4, tag-278, ten-1, toca-1, tol-1, tom-1, tpa-1, tub-2, twk-2, unc-10, unc-103, unc-104, unc-13, unc-16, unc-18, unc-2, unc-31, unc-33, unc-36, unc-41, unc-44, unc-53,
unc-6, unc-68, unc-70, unc-73, unc-77, unc-79, unc-80, unc-83, unc-9, vab-10, vab-3, W03G11.4, W06H8.6, wdfy-3, Y39G10AR.11, Y43F8C.3, Y47A7.2, Y54G2A.26, Y64G10A.7, Y67D8C.9, zag-1, zfh-2, zfp-1, ZK287.1, zoo-1
